Organism: Mus musculus
Source: Enrichr library MGI Mammalian Phenotype Level 4 2024
Set type: genes associated with a phenotype
Resource: http://www.informatics.jax.org/

Genes (21):
- Akt3 (Akt serine/threonine kinase 3)
- Hpca (hippocalcin)
- Cast (calpastatin)
- Cnr1 (cannabinoid receptor 1)
- Drd2 (dopamine receptor D2)
- Gal (galanin and GMAP prepropeptide)
- Gclm (glutamate-cysteine ligase, modifier subunit)
- Gria2 (glutamate receptor, ionotropic, AMPA2 (alpha 2))
- Hnrnpab (heterogeneous nuclear ribonucleoprotein A/B)
- Htra2 (HtrA serine peptidase 2)
- Hyou1 (hypoxia up-regulated 1)
- Il10 (interleukin 10)
- Lancl1 (LanC (bacterial lantibiotic synthetase component C)-like 1)
- Lynx1 (Ly6/neurotoxin 1)
- Naip1 (NLR family, apoptosis inhibitory protein 1)
- Nos3 (nitric oxide synthase 3, endothelial cell)
- Npas4 (neuronal PAS domain protein 4)
- Ogg1 (8-oxoguanine DNA-glycosylase 1)
- Psen1 (presenilin 1)
- Ptgs2 (prostaglandin-endoperoxide synthase 2)
- Setx (senataxin)

Gene list: Increased Susceptibility To Neuronal Excitotoxicity MP:0008235
